Gene set: LINC01770
Species: Homo sapiens
Database: Enrichr library lncHUB lncRNA Co-Expression
Set type: genes whose expression correlates most with the named gene across public RNA-seq samples
Resource: https://amp.pharm.mssm.edu/lnchub/

Genes (100):
RER1 AGBL5 SMIM1 PPP1R16A CCDC24 MORN1 FBXL8 NOXA1 FAAP20 SCAND1 CLDN3 KCNK15 OCEL1 CCDC159 SHARPIN OXLD1 C8orf82 SLC33A2 TSTD1 BBLN RNF208 ZNF691 PGLS NDUFS8 ZNF467
INO80B-WBP1 VPS28 NME3 GLI4 CNKSR1 ZNF503 ZNF837 TMEM125 ZFTRAF1 KRTCAP2 JTB IDUA ANKRD65 CRACR2B ZBTB42 PPP1R35 SYNE4 MRPL53 UBE2J2 CATSPERH NMRAL1 PNKD TRPT1 ZFPL1 KLHDC9
TMEM179B ZNF580 CTF1 MRPL20 NHERF2 MAF1 TMEM134 RFNG UBALD1 H2AC19 ZNF579 ZNRD2 DUSP23 METTL26 SIX5 DOK7 BANF1 SIGIRR H2AC18 PTRHD1 BCL7C OST4 PYCR3 BOLA1 IER5L
WBP1 RASSF7 TADA3 PMF1 ZNHIT2 TMEM223 DPM3 C19orf81 ARRDC1 CPTP FPGS NAA38 MAGIX NR2F6 DNAJC30 RPL29 DNAJC4 B3GALT6 ZNF444 SAMD10 AURKAIP1 VWA1 INO80B SMIM22 CCDC142
